cellular response to unfolded protein (GO:0034620)
Caenorhabditis elegans, WormEnrichr library GO Biological Process AutoRIF

Set type: genes linked to the term through PubMed papers that mention both

Genes (166):
aak-2, abf-2, abu-1, abu-11, abu-14, abu-15, act-5, adh-1, alfa-1, algn-8, apl-1, apy-1, asna-1, atf-4, atf-6, atfs-1, atp-2, avr-14, bec-1, C09F5.1, ced-1, ced-4, chc-1, clk-1, clpp-1,
cnx-1, cox-5B, crt-1, cyc-1, daf-12, daf-15, daf-16, daf-2, daf-28, daf-7, disl-2, djr-1.1, dlk-1, dma-1, dnj-27, dve-1, dyn-1, eat-2, egl-19, egl-20, eif-3.J, enpl-1, erl-1, ero-1, exos-3,
F46C5.9, fil-2, flp-2, fmo-2, gale-1, gas-1, gcn-2, gfat-1, glr-1, glr-2, glr-5, gst-35, gst-8, haf-1, hif-1, hlh-30, hpl-2, hrdl-1, hsf-1, hsp-16.1, hsp-3, hsp-4, hsp-6, hsp-60, hsp-70,
icd-1, ifb-2, ifg-1, ins-22, isp-1, itr-1, jamp-1, jmjd-1.2, jmjd-3.1, K07C5.2, kgb-1, kin-18, lig-4, lin-13, lin-35, lite-1, lrr-1, M57.2, maf-1, mafr-1, marc-6, mdt-15, mev-1, mig-14, mig-23,
miro-1, mogs-1, mrpl-36, nduf-2.2, nduf-7, nhr-57, nipi-3, nlp-20, nlp-29, npr-28, ntp-1, nuo-6, octr-1, pat-3, pdi-2, pdi-3, pdk-1, pdr-1, pek-1, pgp-3, pink-1, pmk-3, rad-8, rars-1, rde-1,
rict-1, rme-2, rnf-1, rnf-121, rnst-2, rps-3A, rrf-3, rsks-1, rtcb-1, ruvb-2, sca-1, sek-3, sel-1, sel-11, sid-1, sir-2.1, skn-1, skr-5, slc-25A37, slcr-46.3, smg-1, smg-4, smg-6, smo-1, sod-2,
sod-5, spg-7, sqrd-1, tald-1, tax-2, ubq-1, ubql-1, ucr-11, uda-1, uggt-1, uggt-2, unc-6, unc-60, vpr-1, xbp-1, xpb-1
